Phaedon cochleariae: curated Gene Ontology annotations
Source: UniProt-GOA
Evidence codes: ISS sequence or structural similarity

alpha-amylase activity (molecular function, GO:0004556)
- O97396 (Alpha-amylase): enables, ISS

serine-type endopeptidase activity (molecular function, GO:0004252)
- O97399 (Trypsin): enables, ISS
- O97398 (Chymotrypsin): enables, ISS

extracellular region (cellular component, GO:0005576)
- O97399: located in, ISS
